Factor: RBM14 (RNA binding motif protein 14)
Organism: Homo sapiens
Source: ChIP-Atlas target genes
Method: ChIP-seq peaks within 1 kb of the transcription start site, averaged over public experiments; at most 1,000 genes are listed

Genes ranked by mean peak score (381):
ADARB1, C12orf57, ACTB, MTRNR2L8, H3C15, H3C14, H2AC19, H2AC18, KIF27, H2BC12, H2AC12, FOSL1, TOP3B, PRDX1, MTRNR2L2, H4C12, H2BC11, H2AC11, OSBPL3, UBE2L3, H4C11, UBC, NBPF1, RAB36, H2BC21,
H2AC21, H2AC20, XPOT, H1-4, H2BC17, H2AC17, ATF4, NASP, SDF2L1, H4C15, H4C14, EIF1, BCR, MCM7, AP4M1, DDX5, EEF1A1, H3C2, CLPB, FUS, NUP214, HSPA5, SRSF2, RPS3, MFSD11,
ASNS, HNRNPUL1, H3-3B, HMGN2, FAM53C, CDC25C, FKBP1A, SETD5, HSPA9, H2BC13, H2AC13, EGR1, CFL1, RPS2, KPNA2, PPIA, RPL10A, PPIL2, MRPL39, MCL1, SEPHS2, EIF4A1, CRCP, MED15, HERPUD1,
SLC3A2, ENO1, SRSF7, HERC1, RTL10, MTHFD2, MAT2A, H2AX, GNB1L, H1-2, H3C13, H2BC18, SLC16A1, NFYC, ERCC6L2, EEF2, ARL15, MATR3, BCL2L13, TFRC, WDR4, SESN2, TUT4, BRD2, RRM2,
PRAME, RGPD2, RGPD1, PCIF1, P4HA1, POM121, H3C4, H2BC7, H2AC7, DDX19B, AARS1, RPS8, DNAJB1, CALR, RPSA, NXF1, C19orf48P, NFE2L2, HSPA1B, ESYT2, TUBA1B, SLC20A1, H2BC8, H2AC8, SRSF6,
COMMD1, CCT4, S100A13, CHTOP, RPS20, GANAB, TNFRSF10B, RPLP0, PPP1R15B, POLR2J2, HYOU1, RCOR3, HNRNPH1, NUP153, E2F2, LY6G5C, H2BC26, H2AC25, TPI1, SYNCRIP, DUSP1, DGCR6L, RPL12, LRSAM1, HTRA2,
HMGCS1, H2BC4, H2AC6, ERICH2, CAD, IER5, RPL3, H3C10, KMT2A, TMPO, H2AC16, ATP2A2, HSP90AB1, UTP18, NPM1, NMI, MRPL40, MBTD1, MARCHF7, HIRA, GOLPH3, RSPH14, PSMD5, NEU1, E2F3,
DNTTIP2, BTG3, ZKSCAN2, MED20, JPT1, BYSL, ZNF3, TARDBP, RPL13, PSAP, POLR2J3, MYL12A, HNRNPD, CMPK2, HNRNPAB, SEC13, ATF3, USE1, RPL35, MRTO4, FANCC, EMC1, DDX21, ARPC5L, MAP3K5,
COA8, CDK11A, BAG5, RPL5, MEPCE, FMC1-LUC7L2, FMC1, ODC1, MKLN1, EIF2S2, TRIM45, RPL7A, MED22, ZNF425, ZNF398, YPEL1, CSE1L, ARF1, YWHAG, MED23, DDX3X, CIZ1, THAP7, NUP62, MDM2,
IL4I1, ATF5, NBN, DDIT4, ARL13B, TNFRSF8, PARL, EIF2D, CRY2, DYRK1A, CRKL, C6orf136, ZNF644, XRCC2, TAF9, RAD17, JAGN1, ETF1, CITED2, AK6, STIP1, RBM14-RBM4, RBM14, DDX59, C5orf24,
WDR27, STX18, HEXIM2, C6orf120, SSU72, DNAJC21, DNAJA1, APTX, ZNF74, UBE2S, MYLIP, GUK1, BTF3, IFT70B, RPL11, GLUL, XPC, PRC1, LSM3, FAM13B, ANP32B, PSMG1, FAM133B, BCAT2, SPOUT1,
PTGES2, PRDX6, LZTR1, IPO11, CYREN, EIF3J, BRAF, ZNF764, UAP1, MTFR1L, MTDH, RINT1, LRRC59, CXCL2, ZYG11A, PYGO2, LOC101928120, FSCN1, CTNNB1, ZNF627, SRSF10, SCAND1, RPS12, LDHA, CCT5,
ATPSCKMT, TMEM242, SCARB1, IL27RA, CD55, SLC19A2, RAF1, CCNF, TRIM27, NME2, CDKN2AIP, RPS23, POR, SACK1D, EIF4G2, CHAC1, ATP6AP1L, ARPP19, TRIB3, RPL18A, NUCLEOLIN, HINT2, ARL6IP1, UQCC2, UFD1,
RNF32, RBMXL1, KYAT3, CSKMT, CDC45, C11orf98, PGPEP1, ITPRIP, CDC73, AMD1, AGK, ZNF239, STARD3, SCAF4, BCLAF1, B3GALT4, ATAD2B, YBEY, VKORC1, SMIM13, ORAI1, MCM3AP, JUNB, EXOC2, BIRC5,
MFN2, C1orf174, UBE2D3, SNRPD1, KCNK5, F2RL3, MICOS10-NBL1, MICOS10, CYCS, CNBP, FLOT2, C15orf61, RAD50, CREBZF, PROCA1, ZNF862, YTHDF2, SLC9B2, FIBCD1, MAN2C1, CLASP2, ANKRD36B, FLNC, DNAH14, FH,
ZC3H6, RPP21, LSM14A, FASTKD4, TTI1, RPRD1B
